GO term: RNA-directed RNA polymerase activity
Species: Mus musculus
Database: Gene Ontology annotations
Description: Catalysis of the reaction: nucleoside triphosphate + RNA(n) = diphosphate + RNA(n+1); uses an RNA template, i.e. the catalysis of RNA-template-directed extension of the 3'-end of an RNA strand by one nucleotide at a time.
Identifier: GO:0003968
Synonyms: RdRP activity; RNA nucleotidyltransferase (RNA-directed) activity; RNA-dependent RNA polymerase activity; RNA-dependent RNA replicase activity; RNA-directed 5'-3' RNA polymerase activity
Parent terms: is a 5'-3' RNA polymerase activity
Aspect: molecular function
Evidence codes: IEA electronic annotation; ISO sequence orthology

Genes annotated directly (3):
- Polr2a (polymerase (RNA) II (DNA directed) polypeptide A): enables, IEA; ISO
- Polr2b (polymerase (RNA) II (DNA directed) polypeptide B): enables, IEA; ISO
- Tert (telomerase reverse transcriptase): enables, IEA; ISO
